Hyperparathyroidism, Secondary
Homo sapiens, DisGeNET, all sources

UMLS: C0020503
Class: Disease or Syndrome

Score 0.3 or more (6):
- PTH (parathyroid hormone)
- VDR (vitamin D receptor)
- ACP5 (acid phosphatase 5, tartrate resistant)
- ALPL (alkaline phosphatase, biomineralization associated)
- CRP (C-reactive protein)
- IL6 (interleukin 6)

Score 0.1 to 0.3 (8):
PIN1, PTGS2, KL, ABCG2, CYP27B1, CASR, FGF23, CYP2R1

Score below 0.1, mostly text-mined (54):
AMELX, MEN1, CDKN1A, CDKN1B, CEBPB, CYP24A1, EZH2, HPT, TGFA, NR4A3, SOST, OSCP1, ALB, CCND1, BGLAP, BTF3P11, CA2, CACNA1C, SLC25A20, CDH17, CTNNB1, CYP2B6, CYP3A4, DMPK, EGF,
EPHB2, EPO, FGF2, FGFR1, GC, GLI2, HIC1, IGF1, LEP, LRP5, TNFRSF11B, PIK3CA, PIK3CB, PIK3CD, PIK3CG, PRKCA, PRKCB, MAPK1, REN, RET, SPP1, SRY, ADAM17, TP53, UMOD,
RAPGEF5, MAFB, CDC73, PRRT2
